Organism: Homo sapiens
Source: Harmonizome dataset GO Biological Process Annotations 2015
Set type: biological process

Genes (3):
CACNA1S, FOXL2, PITX2

Gene list: extraocular skeletal muscle development
The process whose specific outcome is the progression of the extraocular skeletal muscle over time, from its formation to the mature structure. The extraocular muscle is derived from cranial mesoderm and controls eye movements. The muscle begins its development with the differentiation of the muscle cells and ends with the mature muscle. An example of this process is found in Mus musculus. (Gene Ontology, GO_0002074)
Link: http://amigo.geneontology.org/amigo/term/GO:0002074
